Organism: Mus musculus
Source: Gene Ontology annotations
Aspect: molecular function
Evidence codes: IBA biological aspect of ancestor; IDA direct assay; IEA electronic annotation; IMP mutant phenotype; ISO sequence orthology; ISS sequence or structural similarity

Genes annotated directly (10):
- Dclre1b (DNA cross-link repair 1B): enables, IMP PMID:20551906; IMP PMID:20619712; IEA; ISO
- Dclre1c (DNA cross-link repair 1C): enables, IEA; ISO PMID:12504013
- Dxo (decapping exoribonuclease): enables, IDA PMID:23523372; IDA PMID:30180947
- Exo1: enables, ISO PMID:10497278
- Exog (exo/endonuclease G): enables, IBA; IEA; ISO
- Fan1 (FANCD2/FANCI-associated nuclease 1): enables, IDA PMID:24981866; IBA; IEA; ISO
- Fen1 (flap structure specific endonuclease 1): enables, IBA; IEA; ISO
- Trir (telomerase RNA component interacting RNase): enables, IEA; ISS; IBA; ISO
- Xrn1 (5'-3' exoribonuclease 1): enables, IEA
- Xrn2 (5'-3' exoribonuclease 2): enables, ISS; IEA; ISO

Further genes annotated to more specific terms (7):
Cpsf3 Dclre1a Dcp2 Exo5 Mgme1 Pld3 Pld4

GO term: 5'-3' exonuclease activity
Catalysis of the hydrolysis of ester linkages within nucleic acids by removing nucleotide residues from the 5' end.
Identifier: GO:0008409
Parent terms: is a exonuclease activity
Child terms with annotated genes: 5'-3' RNA exonuclease activity (6); 5'-3' DNA exonuclease activity (8)
